GO term: copulation
Species: Bos taurus
Database: Gene Ontology annotations
Description: The act of sexual union between male and female, involving the transfer of sperm.
Identifier: GO:0007620
Parent terms: is a mating behavior
Aspect: biological process
Evidence codes: IEA electronic annotation

Genes annotated directly (1):
- PI3 (peptidase inhibitor 3): involved in, IEA
